Organism: Gallus gallus
Source: miEAA, GO Annotations indirect mature

microRNAs (2):
gga-miR-199-5p gga-miR-23b-5p

microRNA set: spindle assembly (GO:0051225)
